complex cortical dysplasia with other brain malformations 15
Homo sapiens, Alliance of Genome Resources disease annotations

A cortical dysplasia with other brain malformation that is characterized by progressive microcephaly associated with abnormal facial features, hypotonia, and variable global developmental delay with impaired intellectual development and that has material basis in homozygous or compound heterozygous mutation in the TUBGCP2 gene on chromosome 10q26.

Identifier: DOID:0081266
Synonyms: CDCBM15; pachygyria, microcephaly, developmental delay, and dysmorphic facies, with or without seizures; PAMDDFS; TUBGCP2-related condition
Parent terms: is a lissencephaly; is a autosomal recessive disease; is a complex cortical dysplasia with other brain malformations; is a microcephaly; is a epilepsy; is a Facies; is a Developmental Disabilities
Evidence codes: IAGP association of genotype and phenotype; IEA electronic annotation

Associated genes (1):
- TUBGCP2 (tubulin gamma complex component 2): implicated, IAGP | implicated via orthology, IEA based on Grip84 (Dme), t-Grip84 (Dme)
